Organism: Homo sapiens
Source: miEAA, NPInter mature

microRNAs (1):
- hsa-miR-106a-3p

microRNA set: AC008073.9
